# spindle microtubule

Organism: Candida tropicalis MYA-3404
Source: Gene Ontology annotations
Aspect: cellular component
Evidence codes: IEA electronic annotation

Any microtubule that is part of a mitotic or meiotic spindle; anchored at one spindle pole.

Genes annotated directly (1):
- TUB2 (beta-1 tubulin): located in, IEA

Further genes annotated to more specific terms (2):
KIP1, TUB1

Identifier: GO:0005876
Parent terms: is a microtubule; part of spindle
Child terms with annotated genes: kinetochore microtubule (1); mitotic spindle microtubule (1)
